Phenotype: embryonic rupture
Species: Caenorhabditis elegans
Database: WormBase phenotype annotations
Description: During development of the embryo, the epidermis loses integrity and the contents of the embryo are expelled.
Identifier: WBPhenotype:0001812
Parent terms: is a embryonic development variant

Genes whose perturbation gives this phenotype (8):
- hmr-1 (Cadherin-related hmr-1): (RNAi) WBPaper00036330
- zoo-1 (Tight junction protein ZO-1): (RNAi) WBPaper00032115
- lpr-3 (Lipocalin domain-containing protein): (allele) WBPaper00052963
- bltp-3B (Chorein N-terminal domain-containing protein): (allele) WBPaper00040698
- src-1 (Tyrosine protein-kinase src-1): (RNAi) WBPaper00065557
- let-4 (Leucine-rich repeat-containing protein let-4): (allele) WBPaper00040698
- let-502 (Rho-associated protein kinase let-502): (RNAi) WBPaper00032115
- Y52B11A.11 (DE-cadherin-like Ig-like domain-containing protein): (RNAi) WBPaper00036330
